microRNA set: Abhd8
Species: Mus musculus
Database: miEAA, NPInter mature

microRNAs (6):
- mmu-miR-137-3p
- mmu-miR-105
- mmu-miR-381-3p
- mmu-miR-325-3p
- mmu-miR-509-3p
- mmu-miR-448-3p
